# 18358739-Table2

Organism: Homo sapiens
Source: Harmonizome dataset GeneSigDB Published Gene Signatures
Set type: PubMedID
Association: gene-PubMedID associations by PubMedID of publication reporting gene signature
Measurement: association by data aggregation

Genes (17):
- ADORA2B (adenosine A2b receptor)
- BAG3 (BAG cochaperone 3)
- CCL8 (C-C motif chemokine ligand 8)
- CXCL8 (C-X-C motif chemokine ligand 8)
- FADD (Fas associated via death domain)
- FOSL2 (FOS like 2, AP-1 transcription factor subunit)
- GCLM (glutamate-cysteine ligase modifier subunit)
- HMOX1 (heme oxygenase 1)
- IL10 (interleukin 10)
- IL10RA (interleukin 10 receptor subunit alpha)
- IL1B (interleukin 1 beta)
- IL6 (interleukin 6)
- MT1M (metallothionein 1M)
- NQO2 (N-ribosyldihydronicotinamide:quinone dehydrogenase 2)
- P2RX7 (purinergic receptor P2X 7)
- SOD2 (superoxide dismutase 2)
- TNF (tumor necrosis factor)

Study: PMID:18358739
Link: http://genesigdb.org/genesigdb/signaturedetail.jsp?signatureId=18358739-Table2
